Early Phase Of HIV Life Cycle
Homo sapiens, Enrichr library Reactome Pathways 2024

Set type: genes taking part in a curated pathway
Resource: https://reactome.org/download-data

Genes (22):
BANF1, CCR5, CD4, CXCR4, ERVW-1, FEN1, GAG, GAG-POL, HMGA1, KPNA1, LIG1, LIG4, PPIA, PSIP1, REV, S100B, SGTA, VIF, VPR, XRCC4, XRCC5, XRCC6
